Gene list: homocysteine metabolic process
Species: Homo sapiens
Database: Harmonizome dataset GO Biological Process Annotations 2023
Description: The chemical reactions and pathways involving homocysteine, the amino acid alpha-amino-gamma-mercaptobutanoic acid. Homocysteine is an important intermediate in the metabolic reactions of its S-methyl derivative, methionine. (Gene Ontology, GO_0050667)
Link: http://amigo.geneontology.org/amigo/term/GO_0050667
Set type: biological process
Association: gene-biological process associations from curated gene annotations
Measurement: association by literature curation

Genes (10):
- CBS (cystathionine beta-synthase)
- CTH (cystathionine gamma-lyase)
- MTHFR (methylenetetrahydrofolate reductase)
- MTRR (5-methyltetrahydrofolate-homocysteine methyltransferase reductase)
- NOX4 (NADPH oxidase 4)
- MMUT (methylmalonyl-CoA mutase)
- MTR (5-methyltetrahydrofolate-homocysteine methyltransferase)
- BLMH (bleomycin hydrolase)
- CPS1 (carbamoyl-phosphate synthase 1)
- DPEP1 (dipeptidase 1)
